Organism: Mus musculus
Source: Alliance of Genome Resources curated wild-type expression
Aspect: anatomical structure

Genes expressed here (1):
- Ostf1 (osteoclast stimulating factor 1): (TS28, knock-in reporter) PMID:28936620

Structure: lung alveolar parenchyma
Identifier: EMAPA:37942
Parent terms: is a lung parenchyma; part of lung alveolus
